Organism: Homo sapiens
Source: Harmonizome dataset HMDB Metabolites of Enzymes
Set type: metabolite
Association: protein-metabolite associations by manual literature curation
Measurement: association by literature curation

Genes (34):
- APOA1 (apolipoprotein A1)
- APOA4 (apolipoprotein A4)
- APOA5 (apolipoprotein A5)
- APOB (apolipoprotein B)
- APOC3 (apolipoprotein C3)
- APOE (apolipoprotein E)
- CD36 (CD36 molecule (CD36 blood group))
- CEL (carboxyl ester lipase)
- CES1 (carboxylesterase 1)
- CETP (cholesteryl ester transfer protein)
- CPT1A (carnitine palmitoyltransferase 1A)
- CPT1B (carnitine palmitoyltransferase 1B)
- CPT2 (carnitine palmitoyltransferase 2)
- DGAT1 (diacylglycerol O-acyltransferase 1)
- DGAT2 (diacylglycerol O-acyltransferase 2)
- LIPA (lipase A, lysosomal acid type)
- LIPC (lipase C, hepatic type)
- LIPE (lipase E, hormone sensitive type)
- LIPF (lipase F, gastric type)
- LIPG (lipase G, endothelial type)
- LPL (lipoprotein lipase)
- MGLL (monoglyceride lipase)
- MOGAT1 (monoacylglycerol O-acyltransferase 1)
- MOGAT2 (monoacylglycerol O-acyltransferase 2)
- MOGAT3 (monoacylglycerol O-acyltransferase 3)
- MTTP (microsomal triglyceride transfer protein)
- P4HB (prolyl 4-hydroxylase subunit beta)
- PLB1 (phospholipase B1)
- PNLIP (pancreatic lipase)
- PNLIPRP1 (pancreatic lipase related protein 1)
- PNLIPRP2 (pancreatic lipase related protein 2 (gene/pseudogene))
- PNPLA3 (patatin like domain 3, 1-acylglycerol-3-phosphate O-acyltransferase)
- PNPLA4 (patatin like domain 4, phospholipase and triacylglycerol lipase)
- SLC27A1 (solute carrier family 27 member 1)

Gene list: TG(20:4(5Z,8Z,11Z,14Z)/20:0/18:3(9Z,12Z,15Z))
Link: http://www.hmdb.ca/metabolites/HMDB54060
